single-stranded DNA helicase activity
Aspergillus nidulans FGSC A4, Gene Ontology annotations

Catalysis of the reaction: ATP + H2O = ADP + phosphate, in the presence of single-stranded DNA; drives the unwinding of a DNA helix.

Identifier: GO:0017116
Synonyms: single-stranded DNA-dependent ATP-dependent DNA helicase activity; single-stranded DNA-dependent ATPase activity; ssDNA-dependent ATP-dependent DNA helicase activity; ssDNA-dependent ATPase activity
Parent terms: is a DNA helicase activity
Child terms with annotated genes: single-stranded 3'-5' DNA helicase activity (3)
Aspect: molecular function
Evidence codes: IBA biological aspect of ancestor; IEA electronic annotation

Genes annotated directly (8):
- ANIA_02491 (MCM DNA helicase complex subunit MCM2): contributes to, IBA; IEA
- ANIA_06070 (MCM DNA helicase complex subunit MCM4): contributes to, IBA; IEA
- ANIA_05617 (ssDNA-dependent ATPase MGS1): enables, IBA; IEA
- ANIA_05992 (mini-chromosome maintenance complex protein 7): contributes to, IBA | enables, IEA
- ANIA_07994 (MCM DNA helicase complex subunit MCM5): contributes to, IBA
- ANIA_00228 (MCM DNA helicase complex subunit MCM6): enables, IEA
- ANIA_03653 (bifunctional ATP-dependent DNA helicase/ssDNA endodeoxyribonuclease DNA2): enables, IEA
- ANIA_10497 (MCM DNA helicase complex subunit MCM3): contributes to, IBA; IEA
